Organism: Drosophila melanogaster
Source: Alliance of Genome Resources curated wild-type expression

Genes expressed here (3):
- bero (belly roll): (embryonic stage 14, RNA in situ) PMID:18077143; (embryonic stage 17, RNA in situ) PMID:18077143; 3 more
- Fie (Fire exit): (embryonic stage 11, in situ reporter) PMID:18077143; (embryonic stage 17, in situ reporter) PMID:18077143; 6 more
- nej (nejire): (embryonic stage 15, in situ reporter) PMID:21213301

Structure: embryonic peripheral glial cell 9
Embryonic peripheral glial cell associated with the intersegmental nerve (ISN) laterally to ePG8. It develops from neuroblast 1-3 (von Hilchen et al., 2008) and gives rise to a wrapping glial cell (von Hilchen et al., 2013).
Identifier: FBbt:00110112
Synonyms: ePG9
Parent terms: is a ectodermal derivative; is a embryonic peripheral glial cell
